# CPPED1

Organism: Homo sapiens
Source: miEAA, miRTarBase mature

microRNAs (14):
hsa-miR-574-5p, hsa-miR-6888-5p, hsa-miR-4436b-5p, hsa-miR-4266, hsa-miR-27b-3p, hsa-miR-511-3p, hsa-miR-3177-5p, hsa-miR-93-5p, hsa-miR-6867-5p, hsa-miR-6831-3p, hsa-miR-130b-3p, hsa-miR-625-3p, hsa-miR-19b-3p, hsa-miR-27a-3p
